Organism: Homo sapiens
Source: Harmonizome dataset NURSA Protein-Protein Interactions
Set type: interacting protein
Association: protein-protein associations by co-occurrence of proteins in complexes recovered using IP-MS
Measurement: protein complex by immuno-precipitation followed by mass spectrometry

Genes (8):
- GTF2IRD1 (GTF2I repeat domain containing 1)
- GEMIN5 (gem nuclear organelle associated protein 5)
- HECTD3 (HECT domain E3 ubiquitin protein ligase 3)
- LIMS2 (LIM zinc finger domain containing 2)
- CORO1C (coronin 1C)
- TRIM39 (tripartite motif containing 39)
- MTA3 (metastasis associated 1 family member 3)
- BEND3 (BEN domain containing 3)

Set: NIPBL
Nipped-B homolog (Drosophila). This gene encodes the homolog of the Drosophila melanogaster Nipped-B gene product and fungal Scc2-type sister chromatid cohesion proteins. The Drosophila protein facilitates enhancer-promoter communication of remote enhancers and plays a role in developmental regulation. It is also homologous to a family of chromosomal adherins with broad roles in sister chromatid cohesion, chromosome condensation, and DNA repair. The human protein has a bipartite nuclear targeting sequence and a putative HEAT repeat. Condensins, cohesins and other complexes with chromosome-related functions also contain HEAT repeats. Mutations in this gene result in Cornelia de Lange syndrome, a disorder characterized by dysmorphic facial features, growth delay, limb reduction defects, and mental retardation. Two transcript variants encoding different isoforms have been found for this gene. [provided by RefSeq, Jul 2008] (NCBI Entrez Gene Database, 25836)
Link: http://www.ncbi.nlm.nih.gov/gene/25836
